REST-21632747-MESC-MOUSE
Mus musculus (genes given as human orthologs), Harmonizome dataset ChEA Transcription Factor Binding Site Profiles

Study: PMID:21632747
Set type: transcription factor binding site profile
Association: gene-transcription factor binding site profile associations from low-throughput or high-throughput transcription factor functional studies
Measurement: association by data aggregation

Genes (2092):
KDM4C C1orf174 PEX14 GNS CBLN3 HES1 LRFN2 DPP10 MIOS PRKCA EFNA5 CACNA2D2 PRR5L MYT1L EPHA10 MANF CYB5R5 HACE1 STXBP4 SPATA32 TMEM132E KMT5C RFX8 EMCN SPACA3
DLG2 PTPRN2 HNRNPA3 SHCBP1 COPS6 GUCY1B2 CARMIL1 PLCD4 AFF1 S1PR4 SEZ6 SLC1A7 SC5D SCAP CEP164 UNC79 DGLUCY ZCCHC14 BID NELL2 C19orf81 E2F2 PAXIP1 MRAP2 PDCD1
MAP2K5 MOB3C NMRAL1 NEUROD1 LDB1 LRRN3 UBL4B FBXL17 RPL38 RIMS3 SYT3 CNGA3 MIR582 CELF6 SLF2 COQ5 ARHGEF11 ITSN2 FOXO6 DOT1L IQCJ-SCHIP1 CXXC5 RPL11 SMARCAL1 KCNH6
FNDC3A OTOP3 NME1 DNAJB5 SLC17A6 SRGAP3 CIAO2A NLRP6 BABAM2 TOR1B PPP2R2C HSBP1 TNC CLIP3 NEUROG3 TMEM86B HAPSTR1 GLDN MIR744 VIPR2 TAS1R3 FGF14 ZRANB2 MEI1 CD28
RUFY1 LCE1B AP3B2 MAD1L1 ZNF423 GRAMD1A METTL13 EVC MED13L MAP1LC3B LMAN1L KIF26B KCNMB2 MARCKS ERMARD RBM26 ZNF91 RAPGEF1 OTUD7A TUSC2 SEMA6D CYP4F12 MIR17 TP53RK TRIM9
MON1B ELMO1 AADACL4 G3BP1 COL9A2 COL11A2 ACBD6 NDUFB3 PSMB2 EHMT1 EPS8L1 SORCS1 TRIM44 SLC25A35 SLC14A1 CTBP1 CCDC13 YWHAH ZFAND2A CHL1 TNS3 CAMTA1 ALKBH4 KLK15 LRRC15
DMRTB1 SLC39A3 BTNL2 CRHR1 SLC7A14 CNTN5 SYCP2 HHAT TLR4 CASD1 GPR3 CDK8 SERPINA6 CARTPT KLHL29 SOX21 TCF19 PIGS POU2F2 SLC6A5 KIF5C PCLO FAM169BP TMEM229A FXYD6
APRT TMEM200C HOXC4 B3GAT1 ST8SIA5 TENT4A RIPK3 DLGAP1 CCSAP LGR5 TMC1 SENP2 SEC14L5 PPP2R2B TEPSIN NEUROD4 DLGAP2 VIP WASF2 GPS2 GHITM TMEM163 SESN2 GRIK4 RPIA
UTP25 TCF23 DBH CNOT4 TAFA2 MYCN SPATA2 ANKRD34C ST6GALNAC3 XKR7 TBC1D32 NIBAN2 GTSF1L BST1 PHF12 ADGRD1 MED27 ERICH4 TEX101 DYTN DR1 DPF2 EPHA4 PIK3C3 JPH3
ADGRA3 DYRK1A CCNC GSX1 HAGHL TCEA3 ENTREP2 ETS1 RNF167 ENC1 PDCD6IP STK32B PACSIN1 RBMXL2 FOXG1 PDYN PTPRO BBX FOXB1 IRX2 MYOD1 COL8A1 ITPRID1 HS3ST2 ANGPTL6
TBX15 SHISA7 R3HCC1L CMTR2 MB21D2 RAB7B VPS13C TMEM145 FOXL1 OLFM3 ZC3H10 NAV2 ANKK1 CACNA1H CALM1 ACAP3 PDE7B MSL1 SYT1 SCRT1 NELL1 SLC25A21 TRIM17 CDH8 ROBO1
GNG4 FBXL7 CHST8 LRRC9 RAF1 CIMAP1C ASPG CHRNA1 DSCR8 CTNNB1 EDN1 MOBP MIR132 ZNF865 SCARNA17 EFCAB6 NECTIN2 ZMIZ1 NOS1 ATXN7L1 COPS4 PUS7L MCHR1 EFR3A ZNF672
L3MBTL4 TYR LYPD6B FLNB DNAH5 SLC12A5 KCNJ4 AASDHPPT SUDS3 NKX3-2 ABCA13 DYSF ARHGEF12 PDE2A MAP3K7 ABCB7 TUBA1C NPAS4 UQCC1 NDUFA5 ADAMTS16 SIPA1L1 ARHGAP42 CHMP6 DPYSL5
SNRK SNTG1 LHFPL4 ALG14 MRGPRG SYT17 GTF2E1 ID4 NFASC RPS6KA2 ERICH3 PITPNM2 LGALS9 CACNA1A TRMT61A CABP7 KCNJ6 MKRN1 GPRC5B ABCC12 SEC22A SPIC ZBTB21 IL17RD C17orf67
ADAM32 NDUFAF8 IPMK GTF3A ST18 GPHN KIAA0513 CYP1A2 OAF TDRD6 PZP APAF1 RDH8 TMOD4 MEDAG GDAP1 OR2S2 WDR59 BASP1 KCNG4 DNMT3A KDM7A RAP1GAP CCNB2 NXPH3
SATB2 PLCXD3 MIR29A GABRA2 SHISA9 DHRS3 RHBDL3 HES3 EXTL3 ZFAT MKLN1 RBFOX3 LARS2 MTSS2 NAV3 CTNND2 ASNS PRKD1 RYBP TM9SF3 TSPAN9 SGTA CIROZ NALF2 MIAT
ZNF653 GLI3 H6PD GPATCH2L WARS2 NMUR2 B3GALT1 COL18A1 LHX4 CYYR1 HEATR1 SH3RF3 ZFP2 KCNK12 WDR11 CNNM4 RPS24 PLOD3 ATF3 NWD1 ZC3H13 GOLM2 FPGT LGALSL RBPMS2
SERP2 SOD2 AMN1 TADA1 NECTIN1 EPHA5 CADM3 CPNE4 LRRC61 ZNF831 PRDX3 PNPLA3 SNAP25 ADRA2A PAX8 GCC1 CALM2 FUT8 FOXA2 KREMEN2 MYT1 CLVS1 CAMKMT CLSTN2 C6orf118
SMIM14 OTOA KRABD3 CNTNAP4 ZBTB49 UBTD2 RNF114 RAB11A GRIN2A NRXN3 CSRP1 USP30 JRK KCNJ15 SCN8A DLK1 BSX SYNDIG1L PRKAB1 WASF3 ENOX1 INSM1 PTK2B MGAT3 CACNA2D4
PNPLA5 ANKRD42 TMED9 ASXL1 ZCCHC7 MIR205 GRM4 CLBA1 CCNL1 OSBP2 CYRIA PPARGC1B NGDN TTI1 NRCAM TMEM106A IGDCC4 TPH1 YAF2 SMARCD1 FBLN2 ZNF704 POU3F2 UTRN CEP170
RIMS4 LPAR3 SLC9A9 MKNK1 NDUFA8 DTL XIRP2 ARFGAP2 DSCAM ANGPTL7 NEO1 LIG4 CYP4F8 ADCYAP1R1 F12 TMEM18 ZKSCAN2 HES2 TAF4 DYNLL2 NF2 PDZK1IP1 LDLRAD4 CACNG2 POMGNT2
REST GRIK3 ADM EBF1 PPM1L SUCLA2 H1-4 LGALS2 CDKN2B CRYBA2 CPEB3 DBR1 MIR138-1 SLC37A3 SLC24A2 MAP2K1 CELF2 SHANK2 KCNIP1 PISD SHFL QRFPR SRD5A1 ANK1 OR1E2
MIR212 CHD5 PRELID2 ASXL3 EYA2 CCNA1 PAX4 TBC1D22A FES RFX4 CD300E RHPN2 DCSTAMP RBFA ZFP64 RPL10L BEX2 SLC25A33 N4BP1 EEF1A2 TRIM31 IL10RB MMP16 SLC22A12 OTULINL
CHIC1 TPCN1 NME7 GYG1 ARHGAP22 IFNL2 TOM1L1 CYB5R4 HLA-E PIWIL1 MRGPRE DISP2 ATL1 ADAM29 GRIA1 PEDS1 TLCD3B NALF1 OBSCN GRIP1 CBLN4 TLR9 MPG BTBD19 API5
TCL1A GARNL3 ATP6V1H KCNS2 CPPED1 QPRT STYXL1 LRRC4B RUNDC3A ZIC4 ABHD5 TERF2IP KIF26A TMEM260 EPHA8 SLC30A5 SYT2 METTL21A MYO1D BRINP1 WNK1 MPPED1 FAM151A PPM1H SLC5A5
DIAPH3 CTIF RBP7 TMEM132C PAPLN TMEM132D CD300A WDR62 CNTNAP2 MIR598 SKA1 MTBP MN1 RORA SLC35H1 GPR158 THOC5 ARHGAP25 FRMD4A TBC1D30 SFXN5 GPR149 CDC42EP5 TMPO BARHL2
MAP1B SYT4 SYT6 TMEM115 SPC24 FABP6 ANKS6 QSOX2 DIRAS2 CSF3R CACNA1I ASIC2 RXRA BET1 SIX6 GALNT10 NRG2 GLRB FBRSL1 LRRC23 IRAK2 MSI2 GPR26 RRAGC CISD1
CFP PROM2 ABCC4 AGAP3 LRRC4C RTL9 KLHDC7A SPDEF MYO1A RRS1 GLRA4 KIAA0232 ASTE1 GLT1D1 OPA3 SOX1 ZNF784 LINGO2 ANGPTL3 TMEM233 SCN3B RABEP2 EIF2AK3 CCDC33 CDR2L
LRRIQ3 CFAP298 KCNH3 GOLGA7B CEP70 NYAP2 ZSWIM5 SRF EXOC6B RNF125 DCTN3 NPTX2 CCER2 INA RNF32 CAMK2B PRKCE PMAIP1 HRH3 DRGX ESF1 ARMC2 TMPRSS13 BRD1 CYC1
PPP1R13L GRPEL1 FBXL16 USE1 STMND1 HCN4 KLHL42 KANK4 EFNA2 SGCD CXADR KLF13 FITM2 EPHB1 ONECUT1 LRP11 KANSL3 MIR708 GRM3 ID3 STK32C SAYSD1 ATP2B2 ARAP3 TSR3
SUPV3L1 RPS6KA1 CCL2 RBMY1A1 ADGRB3 CHGA DHX35 ATP6V0A1 CHCHD3 SLC1A2 PSMD7 SCML2 PAPOLA C11orf87 TEX36 NPDC1 GPATCH1 OPCML XAB2 TTC7B RHCG CRH GPATCH3 DISP3 CNTNAP5
PRDM16 ARRDC4 PARM1 ACTA1 SLIT1 FIG4 DIPK2A GAPT CAVIN2 BLNK METTL21C OLIG3 KRAS MED10 ELFN2 SYPL2 ANKS1B LRFN5 SNRPD2 PGBD5 MTERF4 RELN HCN1 FLRT1 LGR6
OMG SMAD3 KLF3 CRTAC1 STX2 PIP5K1B IQSEC3 SWT1 SPPL2C SULT4A1 BRSK2 EXOC2 INHBB ARPC1A AIPL1 PIAS3 REEP2 GTF3C4 USP42 RAD23B CPXM1 SEC16B PTPN11 KCNA4 CCDC198
CCNF MTMR9 CHRNA7 MIMS2 LOC101928991 SPMIP5 NCALD AHI1 NPM1 DDX18 BICDL1 HRH2 FOXP1 MORC3 EFCAB14 LRRTM3 CFAP74 DNAJC18 MYL2 RIC3 ESRRB NACAD THY1 FOSB CIDEA
LPIN1 KCNJ3 TOR2A NSUN7 CDK5R1 DDX4 FGD2 COL6A5 MARCO DDX20 LRFN3 SLC12A7 IL20RA GAD2 C1orf94 MRM2 HCRT SMARCD3 SLC49A4 ZNF521 DTWD2 CRY2 UBR2 STX17 MYH3
CD86 CELA2A NSF COL6A6 GRM5 MTUS2 CELF4 SERPINE3 ARAP2 CYP2S1 HK2 GALNT13 BCL3 BRD4 GJB5 AQP11 EGR4 TAF1B EFCAB7 TUBGCP4 LRTM2 MED11 C2CD3 TSEN54 TTC39B
RABAC1 POU4F3 CD2 LDB2 SIK1 ADAMTSL1 ADRA1A CHRD TMEM229B CNRIP1 PLRG1 MEX3B FBXL18 SMPD3 AZIN2 SLITRK1 ONECUT2 LOXL4 MIR7-2 ZC3H12A B3GNT6 TP73 MIR802 SPON1 SACK1D
USP31 CSTL1 STXBP6 MAPK8IP2 NSUN2 L1CAM TENT4B KTN1 RPL17 B3GLCT CALN1 CHKA MIR346 MEGF11 SH3BP5L PCSK2 VWA5B1 ADCY2 KRT76 TMEM132B CLEC6A TBKBP1 DCTN2 NEUROD2 S1PR1
KATNA1 PPM1D GRID2IP P4HTM HPD SCAMP5 UCK2 TMEM121 CEP85L FAM161A PPP4R4 RTP1 PTHLH AMPD3 SEPTIN11 SST NTRK2 WBP2NL PRDM11 ZNF536 ZMAT3 ZFP90 NPTX1 RTEL1 RPS15A
PEX5L KRT86 TPBGL DAG1 NTRK3 DPYD ABHD17C SKOR1 HLA-A PLPPR5 TIAL1 GK2 IHH PRMT8 ARK2N MRPL3 CRHR2 ARMH4 PPP3R2 ZNF12 MAFG ATP6V1E2 TRIM32 NXPH2 HTR5A
TUSC3 TAOK3 GIT1 ENPP7 JAK3 TMEM65 LGALS3 TMEM253 BOD1L1 NPAS3 VSTM2L CDK5R2 KNCN SOX14 NXPH1 PLA2G6 NCKAP5 NEK4 CIITA SATB1 NEFH LOC728637 TRPC3 GRID2 PPP1R3B
SHPRH KCNK2 ZNF565 YPEL5 HTR1A LRRC38 SFXN3 PLXNB2 CPN1 ARF4 ADAMTS4 SCNN1G FERD3L SLC15A4 DLGAP3 MAPKAPK5 MFAP3 MDGA1 TNNI3K KMT5B CORO1C KIAA2013 RAB11FIP3 COX10 LZTS2
IGFBPL1 PROK2 PPFIA2 SEL1L NPPA GRIP2 NRG1 PTPRVP LHFPL3 CDH22 BRINP2 ABCB4 GATA2 CACNA1D MKI67 BPIFA3 TBCD ORC5 VTN ST8SIA3 PRND TBC1D15 GAK SPIRE2 GSG1L
CDH13 BCAN C16orf78 GABRB3 DNAI1 CRADD GP5 SERPINI2 GJA1 CYLD GAN SETD4 MOV10 AGO4 ARL6IP6 C19orf53 TIMM21 NOCT PHF2 SRM CHGB NRXN2 ZNF827 PHYHIPL NEFM
VAT1L MAP9 FAM184B GFI1B HAPLN2 SRCIN1 CADM2 MIR199B VPS37B TOX3 ADGRG3 MRPS5 LMO1 TRANK1 TMEFF1 SUPT16H SLC28A3 WRN PCDHB1 PSAPL1 ASIC1 MC3R PCDH17 RASGEF1A PTF1A
LHX5 ARK2C SAP30 RAD51 ARID1B KCNMA1 PABPC1 LDAH MAGI2 PPIL1 TAS2R1 PBX3 PLXNA4 ST3GAL4 RFXANK SPSB1 MELK BANF2 DPYSL4 RSU1 ARL5B PTGIS AJAP1 MEIS3 IPCEF1
TRAF3IP2 CA4 ACCSL VWC2L GCLC CDK5 GRIK2 SCG2 ACVR2A ARHGAP35 MYO16 KCNJ5 NRSN1 FADS1 KLHL3 SEC14L3 SLC25A26 MAJIN AMPH HSPA9 CDH4 MAPK8IP1 OLFM1 GALR1 IFNAR2
CLK2 CCNQP1 HNRNPD LETMD1 OR4D1 GALC CCDC158 KCNAB2 TBC1D5 OLFML3 HPCA RNF7 TMEM151B SLC5A11 HTR6 PRODH2 SYNDIG1 FBLL1 CABP1 ISX DEF6 GLI2 PCSK1 FAM170A CAMK2N2
USP1 ARC TLL2 CARMIL3 TACR1 EEF2KMT TSN EID2 MAGEA4 TMEM198 OFCC1 VGF PADI4 GXYLT1 MFNG WDR7 NCAM2 NMNAT2 GALNT18 NEDD4L MIR9-3 ELAVL2 SLC1A1 CRELD2 PRDM2
CD82 GAD1 SLC22A23 CXCL11 BEST2 YJU2 TTC9B ZNF579 LRIT2 TMEM178B TRPM3 BRINP3 SHISA6 TRMT44 PTCH1 FIS1 PPP1R9A TMEM232 OTP ANGPT4 DENND2A GAS2L3 TPPP WNT7B CYP26B1
JAKMIP1 SCG3 CSMD3 ARHGEF10L HOMER2 PEA15 ADARB2 BDNF NBAS SP110 TCERG1L PCDH9 KCND2 UNC45B FAM78B LRRC27 GJA10 CBLN1 FGG LONP2 YY1 TPK1 OR9K2 CHRNB4 SYK
WNT3A NEFL RTN4R ARHGAP11A CELSR3 ZNF638 RIMBP2 SCN2A BHLHE23 NR2F2 RTN2 NKAIN4 NEK11 GTPBP3 SEC14L1 FICD CPLX2 TENM2 PHF21B UNC5D CDH5 ZFYVE1 KLF6 DAB1 JADE2
CCSER2 TNFRSF11A TRIM62 TTC22 BARX2 HTR3A TMEM179 CTBP2 PTGER3 SLC9A7 FOXK1 BIK TNR TRIM26 ROPN1 SLCO2B1 BMAL1 SMPX TRIM56 SLC35G2 CDH6 ARL14EP AGTPBP1 ATP23 GNA13
LEMD1 FGFR4 EFNB3 NFKB2 LHX2 CCDC174 ACSF3 BARHL1 NSMCE3 TRIO PAH PI4K2B KRCC1 SPDL1 SIGLEC5 TTL COL22A1 POU3F1 PSD2 GRIPAP1 SUGP2 DMRTA2 CD300LF SP6 SOD3
TMCC1 NAA35 MIR208B SV2B IGSF9B GNA15 SIPA1L3 PSMF1 TM4SF1 LINGO1 MRAS DPP6 WASF1 KCNH7 IL34 NPPB ATP7B KCNA3 USH1C RAB3D ADGRA1 KLF5 IGSF10 TBC1D21 MACROH2A1
MSMO1 MIR592 ABHD4 EDN2 UCN CACNG5 ANKLE2 PRDM14 MGAT5B SPTBN4 OLFML2A ANKRD33B MYH14 IGF2BP1 ACOT11 GRIK5 ADRA2C VAV2 CHRM4 PTEN LETM2 TMEM174 RTL6 TRPC7 SLC29A4
PURA TMEM126B DYRK3 SUCLG1 TAOK2 POMC DCX SH3KBP1 NOS3 SNHG11 NR2F1 ZNF689 SLC6A11 TECPR2 DNM1 RELL2 MCTP2 IL4 TMEM220 CPT1B CPXM2 DOP1B OTOL1 GLRA3 OGDH
SLC2A9 BHLHA9 MPIG6B SEMA4F MYD88 SLC32A1 SPATA18 HIVEP3 ATG9A CTXN2 MIR139 DCHS1 KCNC1 GUCY2D BMPR1B CASC3 MAPKAP1 NPEPPS GPR12 CEP68 RPS29 SPATA6 SLC18A3 ZMYM4 ARID1A
VAMP3 BICRA SLC19A1 GLRA2 LY6H VRK1 JPH4 FSTL4 ARMH3 PRKN GSTT4 PSMB1 TBX19 DRD1 EIPR1 ASTN1 IPO13 CASTOR2 STAMBP TULP4 TMEM41A KYNU SBK1 CDH2 KY
PEBP1 OR8D2 ZC3H3 TIPE3 METTL22 TRPC4AP TRPV1 LEMD2 PAX2 E2F7 NKX2-5 SEMA6A PCDH15 MMS22L AOPEP DOK5 SFN ZMYND8 CMKLR1 GCHFR GLRA1 MYO5B MMP24 CHST1 LCLAT1
TRIM33 COL4A2 PCDHAC1 FBXW11 CA8 TLE3 ACSL6 SLC8A2 DHRS7 ZNF706 HMGB4 LRP3 RPRML BLOC1S4 CYP1B1 MANEAL NMS CALCB TRERF1 OGDHL CACNG1 GHSR ATP5MG DRD2 DAPK1
SCN11A KIFC3 SAXO2 GABARAPL2 SYN2 STMN2 PTPN20 RFX3 RTP3 KCNG1 KCNC3 SORCS3 DNAJC6 UMODL1 NFKB1 HCN2 HTR1F USP7 AP2M1 MIRLET7B OR1D2 KHDRBS3 OSBPL7 AHDC1 TFAP2D
RNF41 RAB39A UNC5A ABCD2 KCNT1 EID3 NPHP3 ELAVL4 TAC4 NRG3 SULF2 LRP1 FBXO41 KCND3 PLET1 PNKD MISP SAMD4B SKOR2 ASB10 FMO4 UVSSA DBX2 C1QL2 STK17B
LRRC4 PTPN1 SH2B2 KDM4A BUB3 IGSF21 FOXN4 POU4F1 ZNF292 POC1B TENT5C MSRA MYO3B BCAT1 GNAS-AS1 COXFA4L3 WDR17 C6orf47 BACE2 TMEM43 IFI16 ADAM12 SALL3 ADRB3 KRT10
KLHDC8A DNAAF11 CACNB4 KLC1 C8orf34 GNA11 GABRD PPP2R5C PIM1 RRAGD RACK1 RAB7A ERCC6 UNC80 ZMYND11 STARD13 TBX20 YIF1A TMEM114 SNCB RPH3A ZBTB18 GABRG2 HNF4G ENHO
IQSEC1 EPM2A PRDM13 RAB12 SDSL NVL CELF3 OTOP2 ZDHHC22 INTS13 SGK1 PPP2R3C LHFPL5 GPR6 SGO2 TJP1 PCDH1 NOVA2 GNAO1 XPO7 SF3A3 CDH26 SPDYA NR4A1 RXFP3
GRAMD2B STC2 ZNHIT3 PPP3CA TUBB3 N4BP3 SLC26A7 CCDC60 GPLD1 MPPED2 ADGRB1 PRUNE2 PPP6C ST6GALNAC5 DHDDS RFNG INSYN2B MTMR3 PUDP DRD3 C17orf75 STAC EGLN3 RAB11FIP4 HTR7
RAPGEF2 NCS1 CD163L1 SHC3 DBNDD2 SPATA19 SMIM5 SEPTIN4 DRC11 SELENOK HIPK3 PPP1R14C GTPBP8 SWSAP1 APOB OTOR BEND3 NR1H3 B3GNT2 MIR488 KPNB1 TWIST2 NCLN ASRGL1 KCNK9
MIR9-1 ZNF326 ECEL1 NPTXR VSTM2B OSBPL3 OLFM4 ENDOV KCNC2 ATP6V1B2 KIAA0753 NRXN1 SRPK1 CCDC186 KCTD5 EPC2 GPR107 SNX29 FOXI2 CADPS PTPRD PROC MIR137 INSYN2A EDIL3
DAP FAM20B TMEM255B PELO PRKRA RASSF10 NXPE2 LRCH2 ZNF616 SHOX2 HDAC4 LAMP5 ZNF519 RAC2 RYR3 HNF1A PIK3R2 RBFOX1 EXOC4 CDKN1C MTUS1 DYNC2I2 ROPN1L TDH GPR139
FRMD4B ESS2 GAS2L2 MIR129-1 TEX264 TRIP12 UBE2Q1 B4GALT6 ABAT SRRM3 AARS2 TBC1D2 ALK TSEN15 MRPS33 MCMBP TMEM121B BCOR VPS33A OR2Z1 APLP1 AMY2B SLC26A9 C18orf54 GBX1
CALB1 GRID1 UBE2E1 RPLP1 KCNN2 ACTRT2 VRK3 MAPRE3 NR2E1 DACT3 WNT2B LIPI PRKAR2A CNNM1 TAFA5 RIOK2 GSE1 AFF3 TPRA1 UNC5CL PLEKHB2 ACTL6B CCL17 COPS2 PIK3R5
ALB UBE2QL1 RAP2A PUS3 IRF2BP2 MIR30D ETNK1 CRMP1 PCBD1 SLC33A2 PLAT TRAF1 TMEM63C OS9 PARP14 MAMDC2 PCDH8 AMER3 TLL1 QTRT1 ADCY3 CPZ RTBDN LYPD5 CTNNBL1
TOP1 PRLR PRM1 SPRED3 SORBS1 ADCYAP1 MIR1249 PRIMA1 SEC23IP SMYD3 BCL11B SGSM1 LRRN1 AKAIN1 RSF1 EXOC3L1 HLX GALNT9 BTBD9 BCAP29 AGPAT5 SLC6A18 MATN1 NWD2 RESP18
ARL4C CCDC50 SYT7 GDAP1L1 IGFALS ZNF787 NTSR2 SYT9 USP47 FBXL15 CACNG3 IL17RA GALNT14 ERC2 TRARG1 ARHGEF16 MAN2B2 SMIM23 TGM4 OMA1 FNBP1L VWA8 RBBP8 ERG MRM1
PLCE1 RWDD3 RYR2 LYPD1 EIF3M GPIHBP1 KLHL26 LOXHD1 MSMB CA3 CIBAR2 SLC7A10 AMN RPS6KC1 PLPPR1 CES5A GP2 RTN4RL2 CAMK2A ECE1 KLHL32 HACD1 CTDSPL IDE SEMA3E
UBXN10 WWTR1 FCGR1A CYP46A1 SLC23A3 FZD4 TBL1XR1 DLGAP4 ABCC10 FAM219A CUZD1 CUX2 ABLIM3 PTPRT BCO1 PKDCC PTPRU NTM CLSTN1 AGBL1 STX1A DPPA3 XKR4 IQCF3 SAR1A
CHD6 JAG2 WDR1 NAGPA PPP1R26 ZNF669 BEGAIN HERC1 PODXL CPNE9 MLLT1 MYLK2 FOXE1 CBLN2 SPTLC3 ANXA4 PIK3AP1 TCIM ZNF169 C1QA PPM1E ANKHD1 EPCIP RAMP2 PDE6C
TBX21 KICS2 ARHGEF38 SBF2 ASGR1 EHD4 IL27RA VMA22 CYP51A1 NMNAT3 EEA1 WSCD1 ZFPM1 KRTAP10-7 TENT5D CATSPERG SYT14 PNMA2 SIK2 CRY1 TMEM150C SOX4 YIPF5 MAP3K9 SLC8A3
STMN3 CDC42SE2 CACNA1E OR1B1 DLC1 IL12RB1 TRAPPC9 PCDHA2 KCNK5 SLC16A5 NADK SCARB1 CD1D VPS13A RFXAP SNX33 XYLT1 ANKAR HNF4A ZFYVE19 RIMS2 CHRM2 CRIP2 HOPX HKDC1
STK38 QKI FNDC1 DAO ZNF746 PAX5 ZXDC NLRC5 SYP KLF7 SEZ6L2 SCRT2 LRRN2 RAD51C MIR129-2 SLC26A3 CENATAC GRIN2C DCUN1D4 TBXAS1 GRB10 SLC31A2 COL16A1 FAM114A2 POU4F2
MYO18B TMEM154 UBR5 REG3A NOA1 CHRM3 MTCL3 KAZALD1 MAT2B COL17A1 NOVA1 IPO5 TSPAN33 NETO1 COPZ2 KRT14 DGKG TCF4 FMN2 TMEM128 TMEM131 SPNS3 DEUP1 FSTL5 ZSWIM6
POLR2B LSM5 PLEKHF2 AAAS SCEL CFAP418 RGR ERCC4 LMO4 C8orf82 KCNH8 KIZ PRDM12 NUP210 GOLGB1 MCPH1 RASGEF1C ACVR2B SLC22A16 SCN10A EXTL1 IFT27 C1D KLHL7 SRRM4
RHBDD1 PRKCB DGKZ NANOG PLCH2 TRIM67 SUCNR1 FHOD3 CARMIL2 IGSF11 LIN28A RIPPLY3 U2AF1 ABCA8 ARHGAP5 HSPA4 BCKDHB
